ZNF630 (zinc finger protein 630)
Homo sapiens, ChEA3 tissue library, upper GI

Content: genes co-expressed with the factor in samples of this tissue

Co-expressed genes (300):
AD000091.3, LCN15, MTCO3P13, RPL6P7, NLGN3, RPL21P134, RPL7AP8, RPL31P63, NAT16, GTF2IP7, RBM18, RP11-267M23.6, RP11-15J10.8, MYL10, RBM34, RP3-406A7.3, PRDM14, CXADRP3, PIPOX, PNPLA8, GMCL1, RP11-385J1.3, SETP9, SAMD11, CDH7,
SPATA31C1, RPS3AP25, RP11-341D18.6, RPL7P50, AC005189.6, VASH2, U40455.1, RPL12P12, RP11-393I2.2, LDB2, RPL18P13, RP1-101G11.2, RPS4XP4, RP1-303A1.1, RP4-764D2.1, RPS28, RPL31P35, RP11-536C10.1, DNM1P46, NAP1L3, ELOCP3, RPL5P3, RP11-56H16.1, AC090960.1, KCNK15,
AC130464.1, RP3-375P9.2, RP11-347H15.5, SC22CB-1E7.1, ZNF281, CNEP1R1, EEF1A1P30, BRD4, JSRP1, AOC2, RP11-112J1.1, DISC1, SLC25A24, AC073551.1, RPL23AP19, ANKRD30BP1, RPS20P35, LRTM2, HIC1, FBXL9P, RP3-399J4.2, ZNF391, RP11-252O18.3, SPATS2, TM2D3,
OTP, BACE1, CRISP1, IMMP1LP1, HNRNPCL1, RP11-627K11.1, RPS17P14, ZNF2, COPZ2, AC000081.2, NLRP14, ZNF813, RP11-35D5.4, RP11-484L7.2, GGA1, RP11-20O24.4, RP5-966M1.6, DECR1, PABIR1, RP11-407N8.4, GLRB, RPL12P10, RPL30P4, CORIN, CEACAM19,
SUPT20HL2, RP11-153I24.5, ANKRD34C, RBIS, AL132640.1, AC136612.1, FDPSP3, ZCWPW1, ZNF439, PHF24, SIPA1L2, UBA52P8, ATPAF1, MBD5, ACVRL1, RP11-157K17.5, LGR6, MUSK, RPS3AP26, MSS51, ZNF623, DARS1, RPS4XP21, GABRB1, NUBPL,
MRPL10, RPS27P27, EGFEM1P, RPS6P16, MRPS18B, AC027612.6, SPACA7, RP11-452G18.2, ZNF273, RP11-567M21.3, RP11-267J23.1, ZG16B, ZNF573, NTHL1, ZNF536, HNRNPA1P16, NIFKP7, NAV3, HMGB1P39, RP11-463H24.1, UBXN1, OR7E29P, SLC67A1-AS, RP11-256K7.1, RP11-83M16.4,
CDC42EP5, NSMCE3, NAT14, RPL36P2, KLKP1, ZNF624, TAF7L, SAP25, RNF146, VPS26BP1, RP11-151H2.3, RAP1B, FAM228A, ANKRD50, GRIK5, TTBK1, PEX10, ZNF713, SRBD1, ALPL, RPSAP70, ADAMTS10, RPL7P19, RPL7, SNX17,
CDC26, RHOQP1, OTUD5, HAVCR2, OR10A5, ACSBG1, ZNF227, ADAT3, PUS3, MORF4, FDPSP8, FOXL1, TIAL1, RPL5P15, KCNMB4, RPL30P12, SMARCE1P6, SLC5A4P1, RP3-466I7.1, RPL30P5, NDUFA10, CYCSP52, RP11-555K12.2, TIRAP, CTB-47B11.1,
PPP3CB, ANKHD1-EIF4EBP3, RPL24P2, IGFN1, ZNF132, VMAC, ZNF697, PTMS, RP3-486D24.1, TDRD3, CLCC1, NOS3, FST, SYCP3, OPRD1, GSTZ1, AGXT, ZNF665, HAPLN4, TBC1D20, CCDC8, RP11-397E7.1, SMC5, RP11-57G10.1, RAB8B,
POLB, CMYA5, RP11-298A10.1, RP11-57C19.2, ANKRD55, RAD51AP2, ZNF878, MROH8, BRIP1, CORT, PAX8, ADAMTS12, AC108059.2, SLC8A2, CNTN4, RP11-611L7.2, ACTG1P14, KCTD8, HMGB1P9, RPL27A, RPL5P6, ALKBH1, CTC-260F20.3, HNRNPCP6, ZIC1,
TNN, PRELID2, RP11-386M24.4, CTD-2021K4.1, FBXW7, CH17-125A10.1, AC104634.3, POU5F1, HSD17B8, RP11-731J8.1, NPAT, ZNF845, CCT4, RPSAP26, NSMCE2, CD81, GID4, DRP2, FER, DNAJB4, RP11-709P2.1, LIAS, RP11-3B12.4, RPS3AP5, PRL,
CTD-2521M24.4, RIMKLB, RPL13AP23, RPS15AP11, RP11-51F16.8, STK36, MAGED2, IFFO1, OGG1, PRRX2, ATP10B, RFTN2, CTH, FGFR4, RP11-478C6.2, SERF1A, ADH4, CTD-3105H18.14, GPR62, PHF20, CCR4, MDFIC, ZNF571, EDIL3, PCDH18
